# ZNF415 (zinc finger protein 415)

Organism: Homo sapiens
Source: ChEA3 tissue library, breast
Content: genes co-expressed with the factor in samples of this tissue

Co-expressed genes (300):
AC013399.3, SLC25A36P1, CBFA2T2, DMC1, TMEM17, RP11-548K12.7, ZNF555, SLC4A9, OR10H1, ASIC2, IL17B, ADAMTSL1, OR6J1, LY6L, IFNLR1, SPMAP1, PEAK3, OR51S1, CH507-236L23.5, KRT74, DMRTB1, NYX, DPEP3, KRT8P19, AC068831.12,
AC114814.2, OR7A18P, ACTL7B, RP11-345P4.11, AC093166.2, NPAP1P6, TAS1R2, FGFR3P1, DUSP8P2, POM121L10P, RP11-20P5.2, RPSAP34, IMP3P1, C10orf62, R3HDM4, OR2P1P, CTD-2555K7.3, U51561.1, IZUMO1R, BMS1P8, RP5-998G20.1, ACNATP, AC138035.3, RP4-562J12.1, MRPS21P2,
AC002523.1, SHC1P1, GAPDHP45, CICP7, UBBP3, RPSAP66, PURA, RP11-420L9.2, MTND2P17, PHOX2B, ECM1P2, DRD3, SERPINA2, CLRN2, GNAT1, FGF6, FATE1, OR4A4P, TAAR2, RP1-159M24.1, RUFY3, KRTAP4-5, AC104131.1, OR4B1, GYG1P1,
CAPZA3, GGTA2P, PLPP4, MARK2P17, LA16C-60H5.7, AC097523.1, IFNA10, UGT2A2, RP11-570J4.2, RP11-548K12.6, OR2L1P, SPATA31F2P, RPL34P29, RP1-169K13.3, RP11-963H1.1, GPR83, HLA-J, OR1A1, POM121L4P, AC062016.2, OR4G4P, TNRC18P2, RP11-351O2.2, NUS1P3, POU5F1P6,
LHFPL1, AC006130.4, AC111200.7, GLUD1P3, CICP19, LGI3, HMGB3P7, DAGLB, PDE4C, RP11-344N17.6, RP11-959I15.1, ALG1L15P, RP11-492D6.3, BCAR1P2, ZAN, RP11-6B19.3, MAG, GAPDHP23, SLAMF1, RP11-810H18.1, TMEM235, AC006022.4, KRT27, KRTAP5-5, RP11-29B11.5,
RP11-417B4.3, IGHVII-78-1, RP13-672B3.5, AF238378.7, NTSR2, OR2T27, AQP2, RP11-395C3.1, HIGD1AP14, SALL4P6, TTBK1, TMEM97P1, GAPDHP21, KRTAP10-3, MAGEA10, CST13P, ST6GAL2, RP11-24M17.5, REG1B, CAPN14, DMRTA2, GLTPD2, MRGPRX3, GOLGA2P4, CDNF,
TMEM229A, RP11-116B19.2, NR1H3, MUC17, LCN9, GRAMD4P6, SMAD4, POU2F3, RRP7A, R3HDML, RP11-424C20.2, GLUD1P2, MPC1L, ZNF274, RASGRP3, RBM8B, OR4A42P, CCN6, PGA5, SSTR4, KIR2DL2, AC104308.2, CRLF2, CD2, IL3,
SERPINH1P1, RIBC1, HSD3BP1, IGKV2D-18, ATOH7, SSX6P, RP11-457I16.4, DNAJB1P1, GAPDHP48, RPL18AP16, KRTAP4-1, HNRNPA1P39, AC005722.4, ADAD1, SLC25A6P1, MTCO1P52, SNX18P9, LIPM, RPSAP15, FKBP11, KRT42P, GLT6D1, VRTN, SFPQP1, RP11-1360M22.2,
NF1P12, BPIFB4, KIR2DP1, TEX55, SLC36A3, DENND1C, ZSCAN5B, RP11-267M23.6, DUSP8P1, CCDC12, BCRP2, CTDP1, ZMYND15, CTC-295J13.3, CCDC27, AC005336.5, FAM135B, ATP4A, RP11-356C4.6, ARL11, AL022345.10, SIGLEC12, CDH12, RP11-1109M24.13, KCNT2,
OR1S2, RP11-335G20.7, MROH7-TTC4, OR2A7, RFKP2, RP11-368P15.1, FOXP3, OR8G1, AC010240.3, MTCO2P9, POU5F1, CACTIN, HMGN1P2, EPC1, RP11-404G16.2, PTP4A1P3, DFFB, TRIM49D2, TMEM108, GGTLC2, PRSS36, OR7A1P, OR2L2, DNAAF10, FOXL2,
OPN4, AF196972.4, CHRM2, BARHL1, NKX2-3, GAPDHP74, NKX2-6, MUC22, ZNF71, HYPK, PRAMEF15, RP13-279N23.2, RPS26P4, ZSCAN20, FMO9P, RP11-791G16.4, MYLKP1, COQ10A, ERICH4, POM121L6P, RP13-444K19.1, BEST1, CTD-2200P10.1, OR7E158P, RP11-216N14.10,
OR52B6, BTBD10P1, USH2A, OR51H2P, CLUHP3, KRTAP4-9, ZNF536, FAM221B, ARF1P3, ZNF875, RP13-93L13.2, MS4A5, CSF2RB, ARK2C, HNRNPA1P70, AC008132.13, RP11-289K10.1, AC009518.2, CTD-2160D9.1, PRR13P3, TMEM35A, OR2A5, ZBTB3, RP11-439M15.1, TOMM40L
